Relations of Homo sapiens ITGB8 in curated interaction databases, through Pathway Commons

ITGB8 interacts with ACTR3C (IntAct/BioGRID) [PMID 28514442]; B3GNT2 (IntAct/BioGRID) [PMID 28514442, 33961781]; CDC42 (BioGRID) [PMID 31871319]; DDX39A (BioGRID) [PMID 32393512]; DISC1 (IntAct) [PMID 31413325]; DYRK1A (IntAct) [PMID 35914814]; EDC3 (BioGRID) [PMID 33961781]; GET1 (IntAct/BioGRID) [PMID 26186194, 28514442, 33961781]; GINM1 (IntAct/BioGRID) [PMID 26186194, 28514442, 33961781]; ITGAV (BIND/IntAct/HPRD) [PMID 1918072, 11970960, 30061598]; L2HGDH (IntAct/BioGRID) [PMID 28514442, 33961781]; LMF1 (IntAct/BioGRID) [PMID 26186194, 28514442, 33961781]; LRRC32 (BioGRID) [PMID 33961781]; MICB (BioGRID) [PMID 33961781]; MMP14 (HPRD) [PMID 11970960]; NME4 (IntAct/BioGRID) [PMID 26186194, 28514442, 33961781]; PAK3 (BioGRID) [PMID 33961781]; PARL (BioGRID) [PMID 33961781]; POGLUT2 (BioGRID) [PMID 33961781]; PRKN (BioGRID) [PMID 35256949]; RAC1 (BioGRID) [PMID 31871319]; RAP1B (BioGRID) [PMID 33961781]; RBX1 (BioGRID) [PMID 30349055]; RHBDL1 (IntAct/BioGRID) [PMID 28514442, 33961781]; RHEB (BioGRID) [PMID 26186194].
ITGB8 interacts with RHOA (BioGRID) [PMID 31871319]; RIGI (BioGRID) [PMID 32513696]; RPL23 (BioGRID) [PMID 26186194]; SLC25A16 (BioGRID) [PMID 26186194]; TARS3 (BioGRID) [PMID 33961781]; TGFB1 (BioGRID/HPRD) [PMID 11970960, 33961781]; TGOLN2 (BioGRID) [PMID 35696571]; TIMM29 (IntAct/BioGRID) [PMID 28514442]; TREX1 (BioGRID) [PMID 33961781]; TRIM67 (BioGRID) [PMID 36215168]; TYROBP (BioGRID) [PMID 33961781]; VIRMA (BioGRID) [PMID 29507755]; VTN (HPRD) [PMID 11156415].
ITGB8 is in a complex with ITGAV (IntAct/CORUM) [PMID 11970960, 12297042, 14681455, 19693543, 30061598]; MMP14 (CORUM) [PMID 11970960]; TGFB1 (CORUM) [PMID 11970960].